Melanin-concentrating hormone receptor 2 (MCHR2)
Therapeutic Target Database, literature-reported target

Gene: MCHR2
Synonyms: SLT; MCHR-2; MCH2R; MCH2 protein; MCH-R2; MCH-2R; MCH(2) receptor; MCH receptor 2; GPRv17; GPR145; G-protein coupled receptor 145; G protein coupled receptor 145
Class: GPCR rhodopsin
Function: Receptor for melanin-concentrating hormone, coupled to G proteins that activate phosphoinositide hydrolysis.

Drugs by highest clinical status
Investigative: PMID22123324C38 (antagonist); melanin-concentrating hormone (agonist); ATC0065 (antagonist)
